Organism: Gallus gallus
Source: Gene Ontology annotations
Aspect: biological process
Evidence codes: IBA biological aspect of ancestor; IEA electronic annotation

Genes annotated directly (4):
- ERN1 (endoplasmic reticulum to nucleus signaling 1): involved in, IBA
- ERN2 (endoplasmic reticulum to nucleus signaling 2): involved in, IBA
- MAP3K5 (mitogen-activated protein kinase kinase kinase 5): involved in, IBA; IEA
- TMEM117 (transmembrane protein 117): involved in, IBA; IEA

Genes annotated directly: involved in, IEA (13):
DNAJC10, ATF4, ITPR1, ERO1A, CEBPB, BRSK1, DAB2IP, QRICH1, APAF1, CHAC1, SELENOK, ATP2A3, BAK1

GO term: intrinsic apoptotic signaling pathway in response to endoplasmic reticulum stress
The series of molecular signals in which an intracellular signal is conveyed to trigger the apoptotic death of a cell. The pathway is induced in response to a stimulus indicating endoplasmic reticulum (ER) stress, and ends when the execution phase of apoptosis is triggered. ER stress usually results from the accumulation of unfolded or misfolded proteins in the ER lumen.
Identifier: GO:0070059
Synonyms: apoptosis in response to ER stress; apoptosis triggered by ER stress; endoplasmic reticulum stress-induced apoptosis; ER stress-induced apoptosis; intrinsic apoptotic signaling pathway induced by endoplasmic reticulum stress
Parent terms: is a response to endoplasmic reticulum stress; is a intrinsic apoptotic signaling pathway
